Organism: Homo sapiens
Source: ChEA3 tissue library, skin
Content: genes co-expressed with the factor in samples of this tissue

Co-expressed genes (300):
CFAP141, FBXW11P1, GUSBP10, RP11-49C9.2, AC009500.2, KRT8P13, RPL34P17, MEIG1, ATP5PBP4, KRT18P34, RP11-397E7.2, TMED11P, RP11-522B15.1, KRT18P66, RPL23AP10, KRT8P36, VIPAS39, FOXD4L6, MTND4P15, SAXO1, ATP6V1G1P3, NDUFB9P3, FBXL9P, INTS9, CYP3A7,
RP1-292L20.2, RPS2P44, PCDHGB3, GPR19, ZNF33CP, XXBAC-B444P24.10, CTD-2014N11.2, AFG2B, PSPC1P1, MTND1P2, SLC67A1-AS, PSPC1P2, PSAT1P2, RP5-1147A1.2, RP11-729L2.2, RP4-562J12.1, KLHL11, TRGV5P, RP11-115N12.1, SGMS1, MRPL35, RP11-1378G18.1, RP11-272L13.4, ANP32BP2, RP11-205M3.1,
RP11-444B24.2, RP11-491H9.3, RP4-734P14.4, GCK, RP11-272L13.2, RP11-447L10.1, RP11-296E7.1, AC072052.7, RLIM, PDZK1P1, NUP210P3, DNAJC19P5, RPL35P3, RP11-108A14.2, ZSWIM3, FTH1P24, ZNF680, OR7E33P, RP11-12D5.3, FAM217A, BRD7P4, AC109631.1, GMEB2, FGF7, TPM3P6,
RP11-697E2.6, ANKMY2, UBE2FP3, FTMT, RPS24P16, PHB1P6, RP11-73M18.11, AC092570.4, ATP6V0E1P3, BTN2A2, ATXN1L, PNRC2, GUCY1A1, POLR1B, RP3-522J7.5, ARSLP1, RP11-55J15.2, TGIF1, RP11-378J18.10, SUPT4H1P1, GARIN1A, TPT1P14, LIPT2, TMEM51, RP11-392O18.2,
OR7E35P, RTP4, POM121L6P, SPIRE1, RPS20P32, AC004945.1, RAB9A, PLK2, KDM4A, TRGV5, MIPEPP1, SLC2A3P4, DNAJA1P4, MARS2, GPR39, ZMYM6, RP11-219A15.1, IPO7, NAT1, AC006028.11, RPS6KC1, TESK2, OR2C3, DAP3P1, ZNF805,
ASCC3, FMO4, SART3, RP1-131F15.2, PPIHP1, TBC1D3JP, AMD1, RP11-57B24.1, HCG9P5, FBXW11, PEX12, NCKAP1, CDKN2AIP, NUP98, ATL1, PPP1R15B, ZDHHC20, ARF4P2, ZEB2P1, CYP2D7, RPS24P7, RP11-635N19.2, RP11-421E17.4, AKR1C3, RP11-212D19.5,
TNPO1, ETF1, SLC25A13, LRPPRC, ENPP7P7, FAT1, RPL23AP90, CTD-2666L21.2, SP3P, AZIN2, FLAD1, NRIP1, SPATA24, RLF, CDK5P1, XPO4, ZNF970P, TRBV8-2, CTNNA1, CAB39, AC020550.7, ARPP19, DHX9, TWNK, NUFIP2,
CSTF2T, CDX1, DORIP1, ZNF776, UHMK1, RPS10P21, RP11-667M19.4, ATP13A3, SP3, TFIP11, MTRR, TRGV3, SLC25A18, UAP1, AC254788.1, RP11-34P1.4, HMGN2P20, DDX31, ZNF256, ZNF263, SAMTOR, DDB1, RPL7P43, CLTC, STAB2,
ZBED6, AC092664.1, ZNFX1, MCL1, HSPA9, TMEM132D, DDX6, PSMC1P7, STAG1, HDAC3, PIGN, SUSD1, RPS3P2, ATG7, ZBTB1, FBXW4P1, TRMT1L, IER5, RP11-244N20.7, EIF4B, EIF4A3, SACS, TRIM6-TRIM34, OSGIN2, LRP5L,
TFRC, FAM220A, HNRNPF, ENOX2, HSPA4, PSMC1P10, KRT8P29, ARHGAP5, ZNF287, RP11-445J14.1, CTD-2547E10.6, ME2P1, UBE2FP1, BCR, RP11-212P7.1, H1-6, BACH1, ZNF146, PANK2, ZXDA, RP1-263J7.2, SPTLC1, CLGN, RP11-357G3.1, RPS4XP18,
RPS20P31, FRMD3, RP11-29H23.6, C11orf42, RP1-261G23.4, AC006077.4, PICALM, COG5, CLIC4, HNRNPA1P61, C1GALT1P2, RP11-707G14.8, ANAPC1, AAGAB, ZNF468, CAPRIN1, ZNF792, YRDC, VCP, H4C8, DERL3, EXOC5, SNX32, IGLV5-52, MRPS30,
UBE2E1, AC010904.1, DNER, DIS3, YME1L1, GOLGA5, MCCD1, EIF4G2, MTHFD2P4, RP11-342F17.1, ZNF460, TGFBR1, IMMP1LP1, INTS8, TPT1P13, YTHDF3, RP11-674I16.1, ABCA1, ANO6, GPR79P, LL0XNC01-116E7.1, SMCR8, AC010642.2, EIF5, POLR2B

Transcription factor: ZNF304 (zinc finger protein 304)
